# bilirubin transport

Organism: Homo sapiens
Source: Gene Ontology annotations
Aspect: biological process
Evidence codes: IEA electronic annotation; IMP mutant phenotype

The directed movement of bilirubin into, out of or within a cell, or between cells, by means of some agent such as a transporter or pore.

Genes annotated directly (2):
- ABCC2 (ATP binding cassette subfamily C member 2): involved in, IMP PMID:10421658
- ALB (albumin): involved in, IEA

Identifier: GO:0015723
Parent terms: is a dicarboxylic acid transport; is a nitrogen compound transport
